IRX1 (iroquois homeobox 1)
Homo sapiens, ChEA3 tissue library, heart

Content: genes co-expressed with the factor in samples of this tissue

Co-expressed genes (300):
C1QTNF4, WNT2, TRPC3, NKX2-5, IRX2, TBX2, IRX2-DT, ZSCAN1, ADGRG7, GJA3, FGF16, MCRIP2P1, ID4, GRIA4, RP1-161N10.1, CPS1, NKX2-6, IRX4, DOK4, BAMBI, PCDHB8, WFIKKN1, CNTN5, CENPVL3, IL17D,
EPHB3, FAM201B, RTN4RL1, VCAM1, BMP2, LRRN4, SORCS1, MMP15, CCDC60, ARTN, NEURL2, DACT1, CACNA1D, KCNH7, PSAPL1, TSPAN15, TLE6, FBN2, SMAD6, EGFEM1P, DOC2GP, KLHL14, RP11-1348G14.6, ADGRB2, MAGED2,
IL25, TBX10, USH1G, WNT11, CACNG6, KIAA0319, NRXN1, AMH, PRRT4, TNNI1, RP11-120I21.3, HCN4, RXRG, PCDHAC1, RP11-561C5.4, OBSL1, CREM, RP11-544M22.13, LBH, RIMS3, PPFIA2, GATA5, PTH2, SC5D, C9orf50,
MAGEF1, BNIP3, SEPTIN12, RP11-262H14.5, LYZL4, MEIS2, SMTNL2, MSX2, ANKRD63, WDR86, RSPH14, MAN1C1, SREBF2, TAFA4, KIF26B, SHROOM2, CORO7-PAM16, PGAM1, ICAM4, ERBB2, WNT5B, RPSAP33, EXTL3, KCNG1, ASTN1,
ACTG1P1, NTN3, RPS27P25, ZNF837, EPHA8, DIPK1B, ALK, DHRS13, PLPPR3, ADRA2B, RP11-629F19.1, ATP1A1, SLIT1, PTH1R, GNRHR2P1, EGLN1P1, TSTD1, PLD3, RADIL, RARRES2P1, MAPKBP1, TPI1, SH3GL3, DERL3, RP11-290H9.2,
LRRN3, SIX5, SPSB4, SPATA25, FNDC10, PAQR6, IGFALS, PNMA8B, BEX4, GAL3ST3, HOXB2, H1-10, ABCA7, TBX3, ARHGAP45, ANKRD16, VWDE, AKAP8L, CACFD1, AP000344.4, COL18A1, BEX3, OTOGL, SLC9A3, PDK1,
PFKP, MIR1915HG, AC008132.14, COL22A1, SRCIN1, SSPOP, DDI1, PAGR1, ZCCHC12, ACP3, RRP7BP, SORCS3, PIGQ, KIF26A, RP11-33B1.1, ATP6V1G1P4, KNOP1P4, LTBP1, TMEM132A, BRAT1, BBLN, DKKL1, KRT17P8, NT5C3B, PDK3,
NXPH1, COL13A1, FAM171A2, RPS26P6, PBX4, MIF, AC009133.22, LRRC24, PCDHGB6, UNCX, JPH3, ID3, SLC34A3, ALDOA, ZNF503, FGFBP3, OR52D1, BMP7, THA1P, ZNF775, BEX2, RBM38, GAS2L1P1, ESPNP, EPPK1,
DEAF1, ARMH4, SLC26A11, ODAM, FBH1, ZNRF3, KNDC1, FRAT1, ZNRF2, CLCNKB, SMIM45, IRF2BPL, BBS1, RIMBP3B, ST3GAL2, COL11A2, PAX3, SNX32, ORAI3, PCDHA10, AF131216.1, PCDHA6, L3MBTL1, IFT140, CENPVL1,
RP11-141O19.1, LMNTD2, PGAM1P10, GATA4, PCDHA11, KRT8P4, SEMA6D, NRSN2, SERTM2, MYH6, PRPH2, FBXO46, TMEM161A, RP11-554D14.2, UNC5B, PCDHA2, PRDM16, EHMT2, NAP1L3, SNAP91, CRABP2, MDK, KCNN1, LZTS2, RGPD2,
ZNF219, RHPN1, XKRX, ANGPT1, RP13-726E6.2, NDN, PEMT, TGFB2, PVALEF, CFAP20, PCSK4, CROCCP4, RP11-344E13.1, RP11-462H3.2, RP11-217O12.1, TPCN2, RCSD1, REEP6, TSPOAP1, NKPD1, RP11-554D14.4, PCDHA14, GDF2, LRFN1, CCDC102A,
CLCNKA, KCNA6, SLC30A3, USP11, PPP1R14BP5, CYSRT1, APBB1, AC002310.11, CACNA1G, POTEE, PUDP, SGSM2, B4GAT1, AC010980.2, SLC7A5P2, IRX3, LINGO3, RGS14, SHD, SLC22A31, AC080125.1, SMO, ZNF74, CYFIP2, SH3GLB2
